# dopamine biosynthetic process from tyrosine

Organism: Xenopus tropicalis
Source: Gene Ontology annotations
Aspect: biological process
Evidence codes: IBA biological aspect of ancestor

The chemical reactions and pathways resulting in the formation of dopamine (3,4-dihydroxyphenylethylamine) from L-tyrosine, via the metabolic precursor 3,4-dihydroxy-L-phenylalanine (L-dopa). Dopamine is a catecholamine neurotransmitter and a metabolic precursor of norepinephrine and epinephrine.

Genes annotated directly (2):
- fbxw8 (F-box and WD repeat domain containing 8): involved in, IBA
- th2 (tyrosine hydroxylase 2): involved in, IBA

Identifier: GO:0006585
Synonyms: dopamine anabolism from tyrosine; dopamine formation from tyrosine; dopamine synthesis from tyrosine
Parent terms: is a dopamine biosynthetic process
